Gabriele-de Vries syndrome
Rattus norvegicus, Alliance of Genome Resources disease annotations

An autosomal dominant intellectual developmental disorder characterized by delayed psychomotor development, variable cognitive impairment, often with behavioral problems, feeding problems, some movement abnormalities, and dysmorphic facial features that has material basis in heterozygous mutation in the YY1 gene on chromosome 14q32.

Identifier: DOID:0070802
Synonyms: GADEVS; YY1-RELATED CONDITION
Parent terms: is a autosomal dominant intellectual developmental disorder; is a syndrome
Evidence codes: IEA electronic annotation

Associated genes (1):
- Yy1 (YY1 transcription factor): implicated via orthology, IEA based on YY1 (Hsa)
